ZNF525 (zinc finger protein 525)
Homo sapiens, ChEA3 tissue library, lung

Content: genes co-expressed with the factor in samples of this tissue

Co-expressed genes (300):
ZNF28, TEX15, ZNF43, ZNF841, ZNF702P, ZNF544, CTD-2245F17.3, CT45A8, ZNF676, CT45A9, UBA6, ZNF761, ZNF736, ZNF714, ZNF432, ZNF681, ZNF813, ZNF549, TMED8, ZNF808, ZNF560, BNIP3P24, TDRD9, SHOC1, ZNF845,
ZNF93, ZIK1, BNIP3P9, OR13Z1P, PLK5, ZNF107, SYT16, RP13-492C18.2, ZNF880, ZNF468, ZNF732, BNIP3P22, BRIP1, ZNF528, RP11-21I4.2, ANLN, THOC5, ZNF114, ZNF883, ZNF833P, PUS7L, MTAP, ERCC6, ZNF727, ZNF124,
MGA, ZNF85, ZNF606, WDR89, NF2, ZNF765, ZNF562, ZNF551, ZNF680, RP11-478C6.6, RIMBP3C, CTD-2331H12.8, ZNF675, ZNF480, ZNF418, ZNF814, ZNF667, ZNF90, ZNF431, ZNF738, FRYL, ZZZ3, ZNF730, RAP1GAP2, ZNF772,
ZNF826P, ZNF616, ZNF776, STIL, DOCK11P1, AVL9, ZNF426, PALS1, ZNF788P, CT45A2, ZNF347, RPL7L1, ZNF329, CTD-2331H12.5, ZNF785, CEP97, BNIP3P29, ZNF257, FAM111B, ZNF726, RP1-209B9.2, ZNF610, RNF113B, TTPAL, ZNF850,
ZNF430, ZNF724, ZFP90, ZNF542P, RP3-344J20.1, ERVV-1, ZNF253, KIAA1143, ZNF766, ZNF137P, BNIP3P39, ZNF773, ZNF559-ZNF177, ZGRF1, RASAL2, GTPBP10, GSTCD, BNIP3P42, ANAPC1, ZNF264, ZNF417, HEATR3, FIRRM, MED17, ZNF121,
NEU3, RPEP2, RIF1, FBXO45, MTBP, CPSF2, RP11-154P18.2, ZNF844, ARF4P3, TPM3P9, KNTC1, CEP295, ACSM2B, CILP2, ZNF678, CENPE, ALG10B, ZNF626, KNL1, PRR11, FANCM, ZNF550, DFFA, TAB3, GUSBP6,
AHCTF1, ZNF793, ZNF611, POLR1HASP, ADAM20, ZNF543, NLRP3P1, DNMT1, INIP, TOPBP1, ZNF506, DBF4, ZNF8, ZNF304, LYRM7, CTD-2554C21.2, USP33, MMS22L, FLG, ZNF695, AC009310.1, DDX18, NUP155, U2SURP, XAGE1B,
FER1L4, ZNF529, ZNF639, AACSP1, TUBBP5, CCDC162P, BNIP3P17, TESMIN, ALKBH8, FUT8, ARHGAP11B, HCAR1, RDH13, ZNF519, NPAT, NUP205, CASP8AP2, SLC27A5, ZNF493, RP11-455G16.1, OR13Z2P, SLC9A7, AC006130.4, MTND5P31, VN1R28P,
ERBIN, SRD5A1, LIPG, AC156455.2, PPP2R5E, PGM2, LCN15, ZNF273, MYH15, CTD-2561J22.2, UGT8, ZNF83, FGF13, RPS6KL1, RHEBP3, AP005901.1, ZNF571, OLA1P3, COA7, CCT6A, CFAP20DC, ZNF433, METTL8, CT45A1, NADK2,
MUC22, ZNF718, MICAL3, ADAMTS16, FAM186A, PRIM2, PRR14L, UHMK1, ZNF92, ZNF229, ANKRD30BP2, MTPAP, PPIP5K2, POLQ, ZNF154, ZNF876P, ANKRD20A19P, TTK, ZNF91, SCART1, FER, DYNAP, GREB1L, MOCS3, ZNF625,
ARK2N, NBPF9, ZNF677, CHD7, SMC1B, SLC2A5, VN1R37P, CCDC171, AKAP8P1, ZNF441, TRUB2, CCDC150, KIF20B, ZNF614, OPA1, ANKEF1, AZIN1, AC119403.1, MTERF1, RP11-758M4.3, ATAD5, ORC6, RHOBTB3, ACBD7, NAA30,
CCNF, FER1L5, ZNF415, CYP2E1, PFN1P2, MTRNR2L1, NIPAL1, POTEI, LANCL2, UHRF1, SACK1F, BNIP3P10, E2F8, ZNF283, METTL2B, TOR1AIP2, RP11-210N13.1, HLA-L, MTO1, UNC13C, SMC4, ZC3H14, ZNF682, FCF1, ATP6V1C1
